nuclear membrane
Nakaseomyces glabratus CBS 138, Gene Ontology annotations

Either of the lipid bilayers that surround the nucleus and form the nuclear envelope; excludes the intermembrane space.

Identifier: GO:0031965
Parent terms: is a organelle membrane; part of nuclear envelope
Child terms with annotated genes: nuclear inner membrane (2)
Aspect: cellular component
Evidence codes: IEA electronic annotation

Genes annotated directly: located in, IEA (7):
CAGL0D03960g, CAGL0G03773g, CAGL0H03069g, CAGL0H07689g, CAGL0L07062g, CAGL0M09691g, KAR2

Further genes annotated to more specific terms (2):
CAGL0G07403g, CAGL0K06325g
